Organism: Homo sapiens
Source: Harmonizome dataset DGIdb Drug Targets 2026
Set type: drug
Association: protein-drug associations by data aggregation and curation
Measurement: association by data aggregation

Genes (11):
MAP4K3, RPS6KA3, SRC, PDGFRA, FLT4, FLT1, PDGFRB, KIT, FGFR1, KDR, FLT3

Gene list: COMPOUND 8H [PMID: 22765894]
Link: https://dgidb.org/results?searchType=drug&searchTerms=COMPOUND 8H [PMID: 22765894]
